Cell type: Mesothelial cells, Spleen
Species: Homo sapiens
Database: ScType database
Tissue: Spleen

Expressed markers (15):
- SLPI (secretory leukocyte peptidase inhibitor)
- OLR1 (oxidized low density lipoprotein receptor 1)
- KRT5 (keratin 5)
- NPHS1 (NPHS1 adhesion molecule, nephrin)
- SFRP2 (secreted frizzled related protein 2)
- LHX9 (LIM homeobox 9)
- HAS1 (hyaluronan synthase 1)
- PLA2G2A (phospholipase A2 group IIA)
- COL8A1 (collagen type VIII alpha 1 chain)
- LRRN4 (leucine rich repeat neuronal 4)
- PDZK1IP1 (PDZK1 interacting protein 1)
- CGN (cingulin)
- PTPRQ (protein tyrosine phosphatase receptor type Q)
- QRFPR (pyroglutamylated RFamide peptide receptor)
- KLK11 (kallikrein related peptidase 11)
